collagen type viii trimer
Homo sapiens, Harmonizome dataset COMPARTMENTS Text-mining Protein Localization Evidence Scores

A collagen heterotrimer containing type VIII alpha chains; [alpha1(VIII)2]alpha2(VIII) and alpha1(VIII)[alpha2(VIII)]2 trimers have been observed; type VIII collagen triple helices associate to form regular hexagonal nets. (Gene Ontology, GO_0005591)

Set type: cellular component
Association: protein-cellular component associations from automated text-mining of biomedical literature
Measurement: association by text-mining

Genes (29):
- COL8A1 (collagen type VIII alpha 1 chain)
- LRRC17 (leucine rich repeat containing 17)
- COL8A2 (collagen type VIII alpha 2 chain)
- CHST6 (carbohydrate sulfotransferase 6)
- C1QC (complement C1q C chain)
- TNFAIP6 (TNF alpha induced protein 6)
- PLA2G5 (phospholipase A2 group V)
- MAFB (MAF bZIP transcription factor B)
- COL5A2 (collagen type V alpha 2 chain)
- CBLN1 (cerebellin 1 precursor)
- NID2 (nidogen 2)
- KRT12 (keratin 12)
- TGFB3 (transforming growth factor beta 3)
- CNTN1 (contactin 1)
- TGFB2 (transforming growth factor beta 2)
- KRT3 (keratin 3)
- TGFBI (transforming growth factor beta induced)
- TNC (tenascin C)
- PLA2G2A (phospholipase A2 group IIA)
- FGF7 (fibroblast growth factor 7)
- IGFBP5 (insulin like growth factor binding protein 5)
- NID1 (nidogen 1)
- TJP1 (tight junction protein 1)
- FN1 (fibronectin 1)
- SMAD7 (SMAD family member 7)
- SPARC (secreted protein acidic and cysteine rich)
- CRYAB (crystallin alpha B)
- MMP14 (matrix metallopeptidase 14)
- LOX (lysyl oxidase)
